SMAD4 (SMAD family member 4) (part 6 of 6)
Homo sapiens, GTRD 20.06

Method: at least one ChIP-seq meta-cluster of the factor in the promoter, -1000 to +100 bp from the transcription start site

Bound genes, continued:
DUOXA1 VPS35L NUTM2A-AS1 HMGCLL1 CPTP AL731577.2 MCUB RBM33 SZRD1 PURG LOC107986163 ENSG00000267036 ENSG00000278951 ENSG00000257839 ZNF652-AS1 MYNN ATP6V1G1 ENSG00000234062 PNLIPRP2 CREBL2 LEMD1 RGS7BP ZIC1 GARNL3 MAOB
SESTD1 CD101-AS1 ZNF589 TOX4 CASS4 NUFIP1 TENT5B TMEM91 ERICH6-AS1 AL023881.1 SERPINE1 RGS19 HPS5 OR2F1 PRPF18 RPL39 SCNN1A FCSK AC008443.3 RBIS AP4M1 ENSG00000229498 ENSG00000279601 RGS6 MT-TC
CDAN1 ENSG00000259699 ENSG00000229068 POLD1 AL691482.3 SNORD100 ZNF606-AS1 EHD2 ICAM4 PDGFB ENSG00000237864 H2BC14 AC096586.2 SLC35A3 TFIP11 CLDN11 AL356488.2 ZNF575 RPS7P3 EML1 MAP2K6 PHF10 LCMT1-AS2 MIR4536-1 COXFA4L3
RCAN1 RNVU1-27 DENND5A CCDC25 ENSG00000251184 C15orf61 EPG5 ERC2 EPS8 LINC02324 KCTD17 UBE2D2 ENSG00000260018 CFAP69 ENSG00000279753 FAM229B NRG4 TYMS ENSG00000279691 METTL17 LOC127814295 NME1-NME2 RN7SL494P AC022613.2 KMT2B
ENSG00000233491 SH3GLB1 KPNA3 CASD1 JDP2 ERMARD METTL26 AL583722.1 TGM2 BPTF TGDS MICAL3 YBX2 NPM1 AC000035.1 RNU6-1273P GNAI3 STUB1 LRRC37A11P FAM86B2 ZNF525 BROX LINC02772 ATP6V1H SLC49A4
AL355490.2 KNG1 WDR1 ENSG00000259943 TGFBR2 CCNB1IP1 LINC01962 ZNF181 MEX3A PURPL MIRLET7A2 RPS26P45 MRPL46 NGFR ENSG00000233672 ELOB ENSG00000180385 ZNF823 ENSG00000278982 ENSG00000263809 PTK6 ENSG00000279708 TNFSF10 BOK MIR3928
POMGNT1 GPC6 SEPTIN9 NCAPG PPP3CC PKIB CXXC5-AS1 NINL BMAL2 ATL2 TRIM36 ATG10 CHPT1 LINC00242 TSC22D1-AS1 STOML1 PANK2 CCDC59 CMC4 KIF12 LINC01132 ENSG00000273472 ZBTB45 ZNF691 NCLN
MVB12A CCDC3 SLC2A10 AC010487.3 ZNF445 THAP12 ENSG00000283299 MIR1250 AC022784.3 NDST1 APEH NUP42 ABCF3 KIF26B-AS1 AC026471.1 CELSR2 S1PR4 ENSG00000262772 SNRPA1-DT CENPU AC004448.1 ENSG00000268620 LAYN STARD13 TMEM129
RPS19 SOS2 ENSG00000240429 HNRNPUL2-BSCL2 PPIL4 FAIM MIR4672 CBLN3 POLR1H TMEM212 ANKRD17 ZNF391 ZNF761 LINC01600 PFKFB2 ENSG00000232874 WWC3 PPP6R3 KTN1 HLTF SRCIN1 PHKB EGLN2 ZNF329 MTNAP1
KANSL1 ZNF276 RIMKLA NR4A2 BHLHE40-AS1 FADS1 AL009181.1 ENSG00000272277 TLCD4-RWDD3 ZC3H10 RRAGB FHAD1 CDK11A STXBP3 ZSCAN9 ANAPC11 AGBL3 ZNF609 EIF4E MYH9-DT AC005523.1 PRC1 GPR146 TEX22 TCN2
DLG3 AHNAK2 ENSG00000180071 FIZ1 CPXM1 ZC3H13 TRIM16L POLR3C CENPK ALPK2 CECR3 SNORD34 AL049874.3 EMC2 UROC1 LINC02499 CEP85 ZNF572 C1QTNF6 SNORD3J ENSG00000267629 NSD1 IQGAP2 COMMD4 SCAND1
ZNF582-DT GPRC5A RAG1 CD81 FBXW7 ENSG00000246263 AC013546.1 RNF115 ENSG00000197912 SSR4P1 GADD45B MIER3 TMEM38A SDR42E2 PCBP2 NFATC3 ZNF324 YIPF6 PGK1 RPUSD2 HSD17B4 ENSG00000249669 AKIP1 KTN1-AS1 MOSPD2
RBM6 AC097372.1 MON1B STX5-DT ISX TMC5-AS1 A1CF ENSG00000224043 TRAM1L1 PRMT1 ABCB4 KRABD5 TCERG1 GOLPH3 SRSF12 FZD2 ENSG00000255508 RN7SL176P ENSG00000271853 ENSG00000267140 ACTN2 NME9 FGGY AC015795.1 PDE9A
LINC01441 SH3GL1 MROH1 INTS5 USP54 ENSG00000237601 AC015961.2 FBLIM1 ZNF696 ENSG00000271918 ENSG00000279164 PDE11A ANKRD13C DERL1 ENSG00000186493 PTP4A1 ENSG00000254780 ENSG00000229365 AKAP17A SCG2 LBH ENSG00000225806 VANGL2 MRPL19 IRX3
KIAA0232 AL354892.2 ACACB TRIM31 SYN2 SLC25A18 CPD ALDH3B1 PXN-AS1 GAPDHP62 LINC00471 DQX1 AGK FBXO45 SLC26A1 MFN2 THADA LOC124904039 ANKRD20A11P RGS9 LINC02166 OST4 TMEM175 AL132655.3 SHF
HSCB PRLR AC008738.1 CADPS2 SELENOF EXOSC9 TDRP GJC1 HBZP1 DTL RRAGA ENSG00000260213 CFAP74 AIMP2 MICOS10 MCTP2 RCE1 ZNF302 ENSG00000237797 PPP1R3B BEND6 APBB2 C1QL4 MAP3K4-AS1 RN7SL513P
STK32A PLEKHA7 YAP1-DT LINC02249 NAB2 RFC2 CCL28 PCSK5 SMG8 USP44 ENSG00000258887 DDX23 LRRC8A DLX4 ENSG00000255329 AMH COL9A3 STYK1 MED15 ZNF273 ATP10A-DT RNU1-29P LGALS8 ENSG00000259984 AC078850.2
AL513211.1 TRAV13-2 ZKSCAN2-DT CDC42EP4 TMEM220-AS1 NQO2 SECISBP2L WDR31 SYT8 BCORL1 SCML4 CERS4 WDR59 GPS1 ENSG00000225650 MYO1E ACTA2-AS1 ASPDH TTF2 AC004917.1 LOC100289230 ZNF563 BEST1 ENSG00000254854 ENSG00000266929
AC107021.2 HELB HEATR6 MIR3622B ENSG00000268107 SH2D2A MTFP1 CTPS2 ATP11B KIF23 TTC13 TATDN1 FAM86DP LOC124900339 CLUL1 SFXN1 ARHGAP26 ENSG00000228056 MARK4 RPL23AP21 AC013549.3 ITGB1BP1 RPL36A-HNRNPH2 TEDC1 PTBP1
LOH12CR2 ZNF8-DT ERCC6 UBE2I FAAP100 SNORD114-22 SCGN TIGD7 ADCY6 ENSG00000237525 ENSG00000261220 TWSG1 RAB5C ENSG00000270798 RXRA MPG ENOX1 CPN2 CIMIP6 FAABTP ENSG00000238344 RPS24 AC008897.2 SCFD1 FAM78B
AC063962.1 MRPS17 C8orf82 SNORA74C-1 TYW2 ASB13 ENSG00000267278 BICRA PPP1R14A CECR2 ENSG00000260282 LIG4 GPR68 SCAF8 INTS1 SBNO1-AS1 ID4 C2orf68 SMURF2 PRPF39-DT ENSG00000264340 ASGR2 ENSG00000206145 ZNF566-AS1 SAT2
ZNF425 STK17B AC116036.2 XPA STXBP2 RPS6KA3 GAPDHP16 CCDC97 CCDC124 CHD8 TP53INP1 TSTD3 POLA2 MIR4770 PLCL2 GTF2H2C ARL1 RYK GEN1 AC004233.2 LOC730098 GLRA3 SEM1 ARPIN PRR30
LOC105370921 KCNK13 DYNC1LI2-DT ENSG00000273189 USP20 N4BP2L1 USP27X SPACA6 FBXW11 EXOG FGF12 ENSG00000220347 RTL8C MORN5 ENSG00000233008 NUDT11 NR2C1 FBXO8 ENSG00000279859 HM13-AS1 POM121C WDR54 RAB3B AMT RPN1
RPL8 ENSG00000255050 AC100788.1 VPS33B-DT SNORA60 LMNTD2 ZNF211 INPP4A ZNF224 LINC02192 GNPDA2 MDC1 KCNC1 ANXA2R-AS1 HEY2 NEURL4 ISM2 NCF2 DDIAS HSPD1 PANK1 AGPAT2 PSMG4 MTPAP PDE7B-AS1
SLC37A4 LIMS1 S1PR2 HOMEZ MIR1282 PLCG1 AC009336.1 SLC36A4 FLII AC091179.1 ENSG00000282988 DCLRE1B ZNF574 RN7SL774P ZNF84 ZC3H6 LNX1 DTYMK GUK1 IFT52 ENSG00000260031 AMDHD2 FMNL3 ENSG00000279363 BNIP2
DIO3 AC012506.2 ENSG00000238123 MAPK9 TINAGL1 KLHL6-AS1 ZNF253 PNPLA2 EDIL3-DT HABP4 PLEKHA2 DGUOK LEFTY1 HMGCL RNVU1-14 RAD18 ENSG00000258620 AC103591.3 SLC43A1 TSPAN4 C1orf105 NBPF1 PLEKHG6 ENSG00000234680 KIF5C
TTC21A NKPD1 HSD17B7 RPIA SIX1 ZNHIT6 BTG2 SEPTIN4-AS1 QPCT EPHB4 CCND3 STK39 ANKRD13D ZNF136 ENSG00000179141 ENSG00000251131 ENSG00000261094 CHAF1B INTS12 ENSG00000236807 ADAM10 SUGT1P1 ENSG00000237166 HECW2 TMEM126A
DIMT1 RNU2-17P PHF14 SMARCC2 PGBD5 ENSG00000251682 PON1 PIGB ZNF407 UBA3 PTMA ZNF160 RHOG ENSG00000260493 C10orf143 RAPGEF3 ARSG TNFAIP2 RGPD8 PDLIM3 HORMAD2-AS1 AC144450.1 CALCRL ZFYVE19 EGFL7
ZNF3 TOR1A SGK3 ENSG00000258674 RAB9A ELAC2 MYRIP KPNA6 GUSBP1 HYCC2 SNX30 ENSG00000261147 SPIN4 YIPF3 LETM2 LDHA MIR3939 NRSN2 CTNNA1-AS1 HSPA1L CSRNP3 ENSG00000216523 CIB1 UBE4A CTSD
ENSG00000224467 CYB561A3 MTHFSD LINC01260 DHRS11 USP22 SRSF5 FER ZBTB9 DALRD3 BNC1 FSBP ZNF503 DCUN1D4 ARID4A ATAD3B RNF130 AC092117.1 AC010271.2 E2F1 CCNO SCRT1 GBF1 AP001267.2 TUBGCP5
MT-TA WDR44 SLC46A1 METAP1D PLOD1 CSNK1G2 MTX1 TRUB2 FERMT3 OXTR TP53 CDC42EP3 LINC02862 AP002433.1 KIAA0513 LOC101927661 TPM3P9 RNF216P1 PHF13 GOLGB1 PRAME-AS TWF1 STAT4 ENSG00000235420 MIR6090
CMTM4 RETREG1 MUCL1 CLCN5 SKIC2 LRRC37A3 SLC2A4 SSR2 AOX1 XKR4-AS1 TACC3 ACSM5 ENSG00000273047 DZIP1 MAB21L4 FAM86B3P ERCC4 CENPH MECOM ARRDC3 AC118755.1 MIR4328 UBL7 PLEKHG2 LOC101926907
AL589765.4 SLC16A12 RNF167 ENSG00000251161 ZBTB14 IDUA THBS3 AC006026.3 ALKBH4 RANBP17 ATP5MF IK PPP1R7 NUDC WARS2-AS1 RAD9B LOC124904072 AL035427.1 LYPLAL1 SYS1-DBNDD2 DRC7 MIR4525 SYNCRIP AP003031.1 RCHY1
GRWD1 MARVELD3 NENF ENDOD1 LOC101928565 GPATCH11 CDCA5 ZNF747-DT PEX2 EPB41L4B MIR4435-2HG PTPA TIMM17A PAGR1 NEXN OASL2P ATG9A FYTTD1 NLRC4 NKTR NEK6 ZBTB20-AS4 TESK2 TCEANC CYP20A1
MIR219A2HG KHNYN ENSG00000281741 AGO4 ZNF644 PPP1R12A-AS1 NDUFB4P2 BMPR2 HLA-V ENSG00000259319 ZNF600 ENSG00000279221 PEG3 PAFAH2 ENSG00000226840 RBPMS-AS1 NCEH1 SOX5 PPM1K RPS20 WDR55 SLC6A11 CTTNBP2 ENSG00000230658 SLC25A1
MIR1208 RIPPLY1 ENSG00000277108 ENSG00000250264 PPAT RANBP3 GALNT8 ZNF768 AC024581.1 MGAT2 LRRCC1 SSNA1 PANK3 PRR5L FRRS1 PCOLCE ENSG00000267147 PIGC RXRG U2SURP KRCC1 BACH2 MSANTD2 GAREM1 METAP1
RAB3IP-DT MRPL14 KPNB1 MIR4512 TSEN2 AL109976.1 TIPE1 TGFB1I1 ENSG00000263627 BRF1 LOC283683 MAPK9-DT RAB40C SNRPG AL358473.1 CHRAC1 SAV1 B3GALT5 CCNB1 GLMN KCTD18 PRCP LOC101927609 TCP1 C1D
ENSG00000259347 MRPS18A FTH1P9 RNF169 TBX3 KLF7 ENSG00000271991 TRMT10C CCR10 ZHX3 ENPP2 SLC35B3 RAB32 STT3A-AS1 KCNQ2 ZNF101 ADD3 STAR HCG11 NR1H2 SBK1 GRHL2 FMC1-LUC7L2 COPRS AL139120.1
REEP5 LRSAM1 RPN2 ST6GAL1 CD99P1 KDM7A PROB1 SMOX PAXBP1 ZNF843 MAP4K3-DT COX14 ENSG00000198454 EML5 PGC TSPAN5 TRAPPC8 USP40 RAB14 DMTF1 ENSG00000253330 MIA3 PRDM5 UBE2Z COLGALT2
AK2 MXD1 CEBPG Z99774.1 SLC39A7 EIF3B SLC25A43 SEPTIN10 TMEM44 SLC17A5 MIATNB LOC101927143 DERA ASAH2B H3C7 PERP SLC26A2 NLRP2 DUSP29 ACHE FKBP14 ENSG00000178882 IL10RA POLR3B UBE3B
STARD3NL SERPINA1 AL157904.1 LHPP RAVER2 CFAP126 AC009097.4 POMZP3 TYW5 LOC101929657 ADAMTS16-DT ENSG00000280277 AC002064.1 ENSG00000225979 PGLS CTSS PKN2 WDR47 NR3C1 PRR3 NDRG2 CCDC192 AEBP2 AC051619.8 MT-TW
TYMP SRSF11 ST6GAL2 LOC105372705 MIR30A RNU6-1057P IGF2 TMCC2 LINC00229 FZD8 APP-DT ENSG00000236527 LINC01399 PRLHR HNF1B ELOA2 DIPK2A LRRK2 HELLS ENSG00000258897 VSNL1 PSMD12 ZNF416 ENSG00000226912 TACO1
IL20 ANKRD23 KATNA1 RNU6-1195P ARPC3 MTA1 RPL37A-DT Z94721.1 SKA1 SAE1 EPHA3 SNX9 MRPS30-DT RNU6-1079P RAB6B CCDC9 SLC38A4 CAMK4 ENSG00000258446 SENP2 TKT PTGES3L-AARSD1 FBXO25 EPHA7 FHIP1A
PRMT7 ENSG00000263293 QSER1 NPPB FAM161B KLHL4 ARHGEF17 CCDC112 EOLA2 ENSG00000242242 MIR549A DYNC1LI2 PBX1-AS1 C3orf86P RNF38 CD8A PHETA1 EIF2AK3-DT SPINK2 GRINA ZNF17 SUPV3L1 NAXE LYSMD4 DPYD
SUSD5 LARP4B-DT LOC100130357 CDK5RAP3 ARHGEF1 LOC124904522 RB1-DT CREB3L4 ENSG00000274637 CAMTA1 C4orf46 MRPL40 C16orf46 STRN4 DLGAP4 UROS KNOP1 HEXIM1 CZIB-DT CHURC1-FNTB AP002856.2 TMEM72 TP53I13 NKX1-1 SIN3A
ZNF20 SRI PCK1 PCAT18 LSM8 LINC01779 C1orf159 HSD17B3-AS1 EIF4A2 HIPK3 ARMC12 ZBED8L CYB5R4 ALG14 AC006033.2 AHSA2P EVC DNAJB5 NFKBIE ANAPC5 WDR17 RNU6-7 ASTILCS VPS53 LIPE
HECTD3 MPZL1 DIPK1B CCNK TIMCC TPD52L1 KIF5B CRISPLD1 EIF3E ENSG00000239941 ADCY10 COQ5 SPATA17 EIF2A ABLIM1 ZNF827 CYB5A ANKRD39 AC002558.2 UCHL1-DT SIRT4 ENSG00000228816 RPL34P29 TTC41P SAMTOR
TRIM59-IFT80 CBX5 RRS1 LINC03065 NOL4 AC005332.1 ANKRD6 TSPAN7 PPP1R3D GPX2 GLO1 SNX27 LZTS1 KCNS3 UNC5B ENSG00000228274 LOC124900414 SMPD4BP ENSG00000231310 AC012368.1 CNTNAP5 ENSG00000249330 ZNF76 ENSG00000267173 LINC02140
AL391069.1 RNU6-433P ENSG00000233058 ENSG00000231703 ZNF426-DT WDR26 SHOC2 MIB1 ZNF395 ELMO2 AL391834.2 SERPING1 SERTAD3 SNX29 PMEL ZNF500 ZFHX4 MFAP3 GCHFR AC008434.1 DDX19B GHR AC009126.1 SUN3 AIF1L
AL357314.1 RNA5SP158 CKS2 KCNH2 AP3S1 ENSG00000225385 ENSG00000219993 ZBTB1 VWA5B1 ENSG00000259467 TMEM207 ENSG00000259279 TMEM51 SFXN3 AC142472.1 PTGR2 ENSG00000169093 ZDHHC23 ADRA1A ENSG00000259580 ZPLD2P ARHGAP24 VOPP1 ENSG00000204055 ENTR1
SIVA1 NHERF2 LITAFD ENSG00000230438 SLC17A8 SLC71A1 ATP6AP2 CAPN14 OTUD6B AC009560.1 ENSG00000261575 ENSG00000282527 CCDC74BP1 YTHDC1 RNF157-AS1 EML4 SPNS1 RBM20 ENSG00000273004 AL359711.2 PPBPP1 SDHB ENSG00000233639 ZNF542P PDK2
ITGA9 DCAF6 TF OAS3 TOX-DT PI4K2A ELF3 SLC60A2 ENSG00000269303 URB2 EPB41 PINX1 DTD1 HROB PLA2G3 AL138762.1 ITGB5 AC111182.1 NFE2L3 PRMT2 FYN ENSG00000237352 ENSG00000228589 ETFRF1 POLR1C
ZNF681 MIR135B TNS1 LARS1 TNFRSF10A-DT HIRIP3 ADH5 KRTAP10-4 SLC22A23 YEATS2 APOF TUBA1C DPH6 ZNF624 KPNA2 BCL7C PPARD DNAL1 TAP2 JMJD7-PLA2G4B PRSS54 SLITRK5 TTC9-DT CAPZA1 LYRM4
SP8 KLKB1 ENSG00000230084 AFP IREB2 PCBP1 AC084018.2 DDX42 BRD2 FAM117B LOC124900562 CUL7 TBC1D9B RPS19BP1 ENSG00000259788 AC093503.1 DIPK1A FSCN1 ENSG00000280354 FN3K HDGF LASP1 MTFR1L IDO1 TAF2
ZFX IQCN SSBP1 MIR5093 ADCY6-DT ENSG00000244879 MTIF2 ALDH1A2 ENSG00000246877 CHRM1-AS1 MRPL24 PDSS1 ZKSCAN2 LINC02288 RALGAPA1P1 TPPP3 DOCK11 RBM15-AS1 CERS5 FBXL12 HUNK SPRYD7 LOC100131496 MKRN3 BISPR
PRSS56 CAB39L MIR3151 PCBD2 PELATON WASL VBP1 KIAA1191 NUTM2B-AS1 HADH TRIM23 DDX3X AVPI1 KEAP1 PDS5A ABHD17B ENSG00000266913 LINC01012 ANKRD10 ZNF521 FAM135B ENSG00000283619 AC022146.2 KANSL2 ENSG00000145075
ENSG00000270673 MACO1 H2BC8 AC009720.1 CEACAM19 ENSG00000263370 KDELR1 AAR2 VILL SYNJ1 TEF STAT5B IVNS1ABP RECQL PGAM1P11 ZNF763 MSMO1 ZNF587B LINC01549 NAV2 CAGE1 ENSG00000213904 THOC7 ENSG00000279744 AC007823.1
LOC105370185 ENSG00000271099 NOMO2 ADRA2B ENSG00000282996 CRIM1-DT RAB23 DDX25 ENSG00000227706 GFER WIPI2 EXPH5 HCG9 H4C5 SLBP IGF2BP3 ALG9 ENSG00000259712 AC133919.1 KNL1 ENSG00000267653 AL139384.2 RN7SKP175 HMGA2 FKBP3
IRAG1-AS1 KIAA1217 CALD1 AC108751.4 RASGRP3 PDS5B LOC124900469 BARHL1 TRAM1 RNU6-1309P ALAS1 TRIM59 PDCD6IPP2 ADNP SELENOM KLHL7 SND1 ENGASE RP1 KIAA0319 C1orf50 ENSG00000272195 RNF128 GSDME KAZALD1
JADE2 ATXN2 MIPEP SCARNA17 SLF2 DHRS4L2 LUC7L2 DSEL PKP3 ENSG00000248674 RTL10 AL355482.1 SDCBP AKAP11 AL807752.5 DHCR7 TRIQK MRPL55 RNA5SP373 HTRA3 LINC00853 PHLDA1 AC233280.1 MFSD11 CELSR3
SETD1B GASK1A KATNBL1 DACT3-AS1 AC119677.1 FHIT MORF4L1 CRKL ENSG00000237557 ZYX NEMP1 SLC35E1 ZNF555 SLC9A1 WHSC1L2P HCFC1R1 AC009654.1 NSUN6 RAB28 ZNF615 TAFAZZIN RHOBTB1 AC016738.1 ENSG00000283602 TP53BP2
ENSG00000258881 SERPINE2 RAB11A MRPS5 SLC60A1 HRH1 GSG1L AL138831.1 YAP1 CBX4 PTAR1 ZBED11 MRPS26 DPPA2 LOC124902923 MIMT1 TMBIM6 AC128687.2 ENSG00000227790 SORBS2-AS1 NBPF11 NUDT5 BCL9L CLTRN NDUFV1-DT
JRK AL928921.1 SSTR5 PRKN RAB11FIP2 CLSTN1 UQCRQ ENSG00000254014 PTPRE S100A1 SORCS1 ENSG00000276141 CYP2S1 UGDH ENSG00000116957 NADK IL6 ENSG00000212127 ENSG00000273049 IYD SLC52A3 ENSG00000255443 MLF1 BUD13 NEK5
FBXO11 UBQLN2 ATP13A4 NCAPD2 ADORA1 COPS4 UBE2V2 PRMT3 AKR7A2 PAIP2 PPEF1 ZFPM1 MIR193BHG RANBP3-DT PRORP NDUFB6 ACVR1C AL359915.1 ENSG00000234703 ENSG00000266997 ENSG00000283451 ENSG00000275386 SCN2A TBC1D10B GTF3C2
ADAMTS19 ZBTB39 CFB ENSG00000267477 TUBB8 CDK9 RAP1GAP NETO2 TAFA4 RNF126 ACOX2 PDGFD AC022154.1 RHCE RN7SL339P LINC01276 GINS3 DOCK7 LINC00574 HNF1A TTLL6 KRT23 CFAP69P1 FOS SNORD46
ELOVL1 ENSG00000226419 CEP95 RINT1 ADCY9 BCKDHB TLR6 ARFIP2 MCM6 ULK3 PNPLA6 AVEN NUP188 HNRNPC DARS1-AS1 ENSG00000115239 ZEB1 ENSG00000246560 RPL13P5 CFAP43 KLHL41 PTPN14 TMEM18 SUN1 ARL4A
GATAD2A CDC42BPB PCYT2 AC114401.1 EP300-AS1 PAIP1 PRPS2 ZNF341 NR2F2-AS1 NOVA2 CNIH1 PPP6C CETN3-AS1 DPP8 RASGEF1B CDK13 C19orf47 USP38 L2HGDH AC138207.4 SCN3A ZNF410 SNX18 CCDC154 CPSF7
MIR3128 ACOT1 C6orf141 C1QBP ENSG00000249494 SUGCT RRBP1 SIK3 POFUT4 ATP8B1 DCTD SHISA5 BCRP8 GBA1LP OSBPL9 HOTAIRM1 Z95114.4 AC009137.1 ZFTRAF1 LMBRD2 HMCN1 USH1G RBKS RAMP1 HEBP1
COBL AC005329.2 AL357078.1 OPA1 RABGEF1 AL020996.1 MYBBP1A CBS ENSG00000280194 PPIL2 SLC35F3 TEAD1 PDE4D-AS1 DENND1B ENSG00000105793 ESYT3 ENSG00000275674 RN7SL644P EIF3H ENSG00000282978 SUZ12 ENSG00000282950 PIR PNCK TINF2
CTPS1 IARS2P1 MIR3661 LOC124900430 PIN1-DT ENSG00000266304 RASL11B LOC105374971 TGM5 ABCA17P NDST2 CYP3A51P PPFIA1 NRM C11orf87 ENSG00000248821 GABRA5 FKTN ZNF33A ZNF853 ENSG00000236352 H2BC16P ORC5 PHLPP1 AL353771.1
ZNF407-AS1 TMEM167B EIF2B2 ATXN7L3 LOC100419572 GPCPD1 ENSG00000271855 AFMID RHBDD3 CHCHD7 ENSG00000253633 CACNA2D2 DUSP13B C1orf167 UBA2 FOXL1 WDR25 DUS2 ZNF486 SRA1 TMEM192 NFIB TMBIM4 DDB1 DDX51
PDE6D DGCR6L SAXO4 PIGBOS1 LINC01778 F3 LIN52 PIH1D1 SMIM14 KCNK7 HSP90AA1 RASSF8-AS1 MACROD1 PRCC ACTN4 WIZ ENSG00000253552 MIF ALG11 DIO1 ACE2 B4GAT1-DT OIP5-AS1 PKIA GID8
CAPRIN1 GALNT17 TACR1-AS1 SCARB2 HUS1 LINC01460 CCDC181 SOCS2 UBR7 RPP14 TSC22D3 CEP57L1 ENSG00000240790 CPSF4 ESYT1 RNU6-304P ENSG00000236542 PLEKHF1 PSME3IP1 LINC00397 ENSG00000223635 WIPI1 BCL9 MAN1A2 PTDSS2
SDCBP2-AS1 TMEM115 MIR548AQ ACAD9 EIF3J-DT KLHL11 MIR4437 ENSG00000252192 KREMEN2 MANSC4 HOXD1 LDLRAD3 PEX11B ENSG00000231622 C8G UGGT2 GPR156 WDR70 NUSAP1 NACAP5 ENSG00000267530 ZC4H2 RNF121 SLC44A3-AS1 LIPT1
OLFM1 FAM149A EIF3I LOC124906382 TTC1 VWA5A TOMM34 CACNA2D4 GCC1 ZFYVE16 MIR9-3HG MIR7155 AC008522.1 ENSG00000280417 USP7 STXBP5 MAN1B1 GREB1L-DT RNF214 FAM151B ENSG00000266950 CFAP53 AC008738.5 ENSG00000260233 RPL18
KIAA0753 CASC3 TAF10 NMRK1 KIAA1958 CEP72 AC010327.5 TFDP2 TYROBP ENSG00000260608 MTCO1P49 SORT1 MGAT5B FER1L6-AS1 RFC5 ENSG00000279161 MYO18A LINC03011 TNRC18 RP9P SOX9 CCDC110 DUT-AS1 ARL16 SP9
MIR3178 PMM1 NAGK TAF1B MMP24OS ENSG00000213061 LINC00620 FOXG1 ENSG00000237054 DUT TEX48 ZNF438 CATSPER2P1 ENSG00000267725 PIP5K1C AL357033.3 PLAA ZNF790 STOM BEX1 ENSG00000231711 STARD9 NCOA4 NRBP1 AP001596.1
LRRC2 TDRKH-AS1 ENSG00000260420 RGMA FGF14-IT1 CCDC88B AC090206.1 PNMA8C DTNB GSTK1 MACC1 POGLUT3 ZNF300 FAN1 CAMSAP1 RAPGEF6 MAP4K3 PLPP6 CCDC71L CHST11 CASP3 AC044784.1 PCBP4 ENSG00000244167 ENSG00000274874
MIR5188 HNRNPA0 QSOX1 SNURF PRRC2B RPS13 REL AC005625.1 ZNF358 ARHGEF10 Z98752.4 TPPP BLNK TMEM214 CAPN5 PRRT3-AS1 TMEM140 PAF1 TRAF7 ENSG00000280916 STC2 NOD1 CRYZL1 BASP1 AC010547.2
SYCE3 DNAJC4 ENSG00000217801 RNU6-2 BMS1P1 YWHAQ ENSG00000270694 NUBPL ZC2HC1C CYB561D1 BUB1B P4HA1 ASAH1 AC254633.1 HTT-AS PIGO-AS1 HERC3 LOC124900184 SHE ADRA2A CTSV P4HA3 NTMT2 RRN3 H2BC4
PSRC1 BSN LINC00616 AC124067.4 MAP2K7 SNX17 RNASEH2B ZBBX UPK2 CEBPZ VPS37A AC099541.1 RC3H2 ZNF331 DGCR5-1 ELOVL7 TRIB1 IFI16 EDC3 DNAJB1 ACOT13 PSMD10 SPCS2 YME1L1 ARID3A
TIMP3 PTDSS1 POLR2J4 TNRC6A H3P9 ZNF304 SPATA3 AL049748.1 RASSF4 HEXIM2 ADAMTS16 LINC00680 TRAPPC2L ENSG00000231113 ATR GRIFIN PIF1 FSD1L METTL13 ACAP2 ENSG00000215409 TMEM161B AC068790.6 MIR1322 TNPO1
NKAIN3 ENSG00000279075 FAM47E-STBD1 FBXL8 AC048341.2 FNDC1 MLXIP DNMT3B ZNF775-AS1 MRPL9 NRXN1-DT BEND3 AC018653.1 ZNF7 RBM12 AC017100.1 RBM7 CNNM4 CYP1B1 ENSG00000275634 DENND4C FAM20A H4C3 PPP1R3E SVEP1
TMEM9 OR7E14P AC005609.5 CHD3 GALK1 ENSG00000221857 SNTG2 AC090229.1 ENSG00000274647 PFN1 COL5A1 PTGER1 PDGFRB CLPB FHL3 SNHG32 ENSG00000261884 GDF9 RRN3P1 LOC102724023 LIN9 B3GALT6 ENSG00000214106 TPH2 MTUS1-DT
MANSC1 EGILA STARD5 CLBA1 GFOD1 SPARC ENSG00000259910 OTUB1 STAT2 ENSG00000279259 PRKCA GALNT16 BMS1 RN7SL346P LRRC37B SP1 ZNF264 TNFRSF11A ZNF845 B4GALT3 CDIP1 ENSG00000273106 SPHK1 ZNF267 ENSG00000234997
BARHL2 ENSG00000267280 UST HDAC4-AS1 RN7SKP125 RELA PIM3 ADAP2 ENSG00000283263 CERT1 FUT4 CCT6P1 MIR6790 LPIN2 IFI27L2 GIGYF2 Z99572.1 FIGNL1 FYRD1 LINC01485 DUSP15 CXCL3 ENSG00000270008 ENSG00000264138 RAD50
LINC00528 LYSMD1 GAS1 ATP5MF-PTCD1 KDSR NID1 PHTF1 ENSG00000258539 RABGGTA RASSF1-AS1 ENSG00000273155 NORAD ABHD18 ABCF2P1 ENSG00000266736 DYNC2I1 H1-2 ATP10D ARAP2 BRD1 AP5S1 ARFGAP2 TPK1 NDUFV2 ILDR2
NUDT6 AC009120.5 ENSG00000230739 MMRN2 RNA5SP19 IRGQ H1-9P DUSP6 EME2 S100A2 CEP162 RN7SL828P ENSG00000226644 ENSG00000244513 AC073050.1 RIPOR3 C8orf88 TNS3 UBE2W CHCHD10 CCDC142 PITPNA ENSG00000248543 C6orf47 ENSG00000280017
PDE5A RP9 GCA SACK1G SETD1A IL1RN TBPL1 FOCAD-AS1 ENSG00000279608 RPS9 SLC34A3 GCNT2P1 RCC1L TTC21B RGS20 ENSG00000100101 DRC9 AC103702.1 TRAPPC13 PIP4P2 SYCE1L DNAJC12 ENSG00000281656 ZNF56P CDR2L
ADGB LOC101927793 ENSG00000282840 TMEM98 SLC35B4 LRRC7 SV2B CEBPB THRB MYL11 MIR4665 EMILIN3 BRAT1 KCNIP1 FANK1-AS1 DDX19A-DT EIF4B ENSG00000236617 SCN9A ENSG00000181135 LOC105371773 NAMPT-AS1 RPL23AP7 KYNU BUD13-DT
AP001432.1 RAD51AP2 LOC100130587 RNU6-8 ANAPC16 CHD9NB CDH11 RPL23A KLLN KBTBD2 ENSG00000229388 IP6K1 ABRAXAS2 NDUFS4 ENSG00000271119 CBLN2 NDUFS3 FNIP2 H2AC15 CAMK1 SOCS2-AS1 KIF2C RN7SKP130 MT-CO3 ENSG00000249901
FBN3 TMBIM1 FBXO30 TMEM147 ENSG00000233806 SSR1P2 FLI1 PROKR1 SNORD101 ENSG00000226570 SERTAD3-AS1 ARF4 ATPAF1 NNT LOC124901355 SNORA24 PSG8 HOMER3 CMPK2 TCTN3 AL354892.1 CDC23 RNU6-611P IFT54 SF3B4
ACOT8 NMRK2 KIAA1549 F10 ATF7-NPFF WAC DVL3 CLDN3 RNF166 ENSG00000266149 CKAP2 ENSG00000267360 SNORD104 XPR1 CDC25B SLC38A11 NCBP3 AP001160.2 TMEM74B NEUROG1 SNHG10 USP3 RNU6-323P USP14 ENSG00000260526
HMOX2 RNPC3 FAT1 ZNF654 ZNF225-AS1 AC087257.1 MRPS33 ENSG00000279476 ZNF599 ZNF554 ENSG00000263934 CRIM1 LCAT TMEM117 EML3 NRDE2 GATA6 BLOC1S2 EXO5 SLC25A23 DAPK1 SDHC LOC112268411 AC093904.1 CCNE2
TMEM267 GPALPP1 NPAS2 GNG5 ZNF334 ENSG00000253111 GTF3C4 DOC2A ILF2 LIMD1 DSTN LOC124903667 MIR6508 ENSG00000242136 HTR7P1 TMEM263-DT AL035701.1 MAPK7 ENSG00000249240 AL731533.1 FBXO17 MARF1 CWC27 FTCD MPV17L
IDH1 SH3GLB2 GGNBP2 CACNB3 CARHSP1-DT RPRM NACA4P AC074050.3 CTBP1-DT CHKA RAB33B CES5A LOC100996660 LOC124905951 ZNF280B WDR27 FAM171B CADM4 GRTP1 ENSG00000233483 MIR191 MTCO2P20 GNA12 PABIR2 AL162713.1
TRAV32 RNU11 CCNYL1 MTRES1 SMN2 SNRNP70 ENSG00000283590 DIO2 ILRUN-AS1 CENPM SLC25A3 AC083900.1 RNA5SP456 ENSG00000271938 ENSG00000203761 MMP2 PRKACB MDM2 SPPL2A TRIM35 CD163L1 ANKRD20A5P ENSG00000264404 ZNF419 EVI2B
TMX2 LINGO1 OGDHL PPM1B SPATS2L ENSG00000258790 HS1BP3 EDRF1-DT MRPL44 ABCG8 ZNF594-DT WEE1 ENSG00000224418 ZNF692-DT MOK PMAIP1 HOXA10 ENSG00000260782 RN7SL382P AFF4 PSMC4 SLK TASOR2 Z99943.1 TGFBR3
TMEM177 CHPF HSPA12B ENY2 KICS2 AL358472.4 BAG5 RBX1 DNAJC10 GRN MCF2L2 TTLL11 JMJD7 HERPUD2 AC096920.1 MIR6860 AC025280.1 PTOV1-AS1 MT-ND5 AC012306.2 GLDC NELFE MT-TQ ENSG00000239899 SCARB1
AL355075.4 ENSG00000252139 BCAM GATC ENSG00000167807 TGOLN2 RCAN2 LOC102723971 ENSG00000279742 HDAC7 AC023300.1 ITPR1-DT CSGALNACT1 PITX2 EPHX2 EHBP1 G6PC1 UBTFL9 PFN4 DPH5-DT ENSG00000275294 ENSG00000246889 ADH4 GAK SLC25A29
CDK14 PDZD11 DAP RBFOX1 ZNF207 ADAT1 DYNC1LI1 NDUFS5 BRI3 LOC124903031 ACO2 GPAT4 NFKBID DDIT4 RNA5SP18 NT5DC3 UXT ENSG00000250103 AADAT POLM CRBN NDUFA12 TSC22D1 BRD3OS ENSG00000253618
FAM120B NFIA-AS1 WDCP MAGI1 PBX2 LOC124904642 ENSG00000281501 ATG13 ELAPOR2 ARNT HGH1 PPP1R1B SNW1 PARP2 GALE RPL24P3 SLC7A1 CYP51A1-AS1 GTF3C1 TNIP1 SMAP2 TXN USP8 RWDD2B DDHD2
ZSCAN22 STIP1 RARS2 UFD1-AS1 MEAF6 FHIP2B GTPBP4 TUBA1B MBL1P LINC02410 GCC2-AS1 UPF1 RPL23AP61 RTN4IP1 SORCS2 ATP6V1E1 GART AMN NSA2 DMGDH STUM GKAP1 POPDC1 EEF2 AC026471.4
LOC124903931 SMPD1 ZNF70 SMCO4 ZNF285 DPAGT1 TTC14-DT AF111167.1 KIDINS220 NFIL3 BCLAF1 MROH7 PLXNA4 ENSG00000251685 WDR41 MT-ND4 STRAP TAF4 LOC105370460 STRBP SEZ6L2 ZNF557 BAZ1A AL008733.1 SPOUT1
ENSG00000145979 KPNB1-DT VAMP2 FNDC3A ZFP2 LINC02764 RASAL2 PCBP1-AS1 PTPN13 PURA IL17B TUBB2A FAM161A DRAM1 FIBP YOD1 TIMMDC1 AC091979.2 FAM86FP SNORD114-16 ENSG00000228801 PALMD RPL23AP79 ENSG00000186301 EMX1
COMTD1 SLC7A3 CCNH METTL25 ATP5F1D RPL27 TSC22D2 LOC101927572 KLK2 CLTB SPTAN1 KIF11 JMJD1C ALDOA KLF16 ZNF580 ENSG00000238290 MED15P9 ZMYM6 MUS81 MIR6823 LNCATV ENSG00000254552 HAVCR2 CYB5R2
RAB33B-AS1 SORL1-AS1 TBCB RNU6-928P ZFP91 CC2D1A SNTB2 AL109614.1 GTF2IRD1 FADS3 KDM5A ENSG00000270255 PPIA GP1BB SLCO5A1-AS1 MAPKBP1 TNFSF13 ENSG00000230530 CA14 ZNF141 ENSG00000231207 RUMY1 ENKUR RELL2 SYNPO2
NHSL1 ENSG00000253720 HOXA10-AS GRM8 ENSG00000204685 FOXP4 FRS2 DYNLRB2 WDR82 KRT18 ERLEC1 TGFBR1 RANBP6 S1PR5 ENSG00000272663 ENSG00000255121 DDX59 RHOBTB2 ZYG11A MAGEF1 ZSCAN31 UAP1L1 ZBTB41 FLNB VPS28
ENSG00000281162 OVGP1 ITGA1 ENSG00000261431 IMMP1L ZDHHC24 GINS2 ANKRD12 RASL10B AL139246.5 AC084398.2 IFNAR1 ZFAND3 EIF4G1 ENSG00000259917 C1orf74 ARHGEF12 SYNJ2 ZNF878 ZNF570 SP4 SLC12A1 ENSG00000262681 NAF1 MISO1
ENSG00000279253 SBNO1 SLC12A7 DRAXIN M6PR MYBL1 ENSG00000236200 ENSG00000276490 RTKN ENSG00000257878 CFLAR-AS1 POLDIP3 MIR4258 CDC20B TUBGCP6 REP15 WARS2 KDM2A ZFAND3-DT RPGRIP1L KDM8 FAM3C NUP85 FRYL SLC4A3
RIMS3 ENSG00000214067 ENSG00000268790 GNE REEP3 ENSG00000258186 VPS33B ENSG00000260274 ZNF844 YTHDF3 FIG4 HERC4 DCDC1 AL161421.1 TWIST1 BCL2L12 AL161937.1 RPS2 ENSG00000196951 PC ZNF354B PSMB7 SNORD59A
